PMC3853418-1756-8935-6-34-S3.pdf-2-ZNF256 ZNF256
Homo sapiens, Enrichr library Rummagene transcription factors

Study: PMC3853418
Set type: gene sets mined from supplementary tables of open-access papers
Resource: https://rummagene.com/

Genes (56):
PRSS8, FOSL1, TGM2, HOXD10, GLDC, ZNF22, PLIN2, MAGEA9B, MAGEA4, TP53I13, CTTN, LIN28B, UBASH3B, CMBL, COMMD7, NT5E, IL1A, SH3GL2, MAGEA2B, MAGEA1, MAGEA2, CAVIN2, SERPING1, LIMCH1, SAA2,
APLN, IL1B, STC1, GLIPR1, RHOBTB3, SLCO2A1, MAGEA10, IMMP2L, MAGEA6, CSF2, RTTN, KLK5, MAGEA9, MAGEA11, LHX1, NNMT, SRPX2, MSX1, DNAJC15, MAGEA8, MAGEA3, MAGEA12, FZD2, ELOVL4, RIPPLY3,
PDGFRL, FUCA1, OGFRL1, SAA1, KRT80, ITGB2
